microRNA set: lysosomal transport (GO:0007041)
Species: Homo sapiens
Database: miEAA, GO Annotations indirect mature

microRNAs (494):
hsa-let-7a-5p, hsa-let-7b-5p, hsa-let-7e-5p, hsa-let-7f-5p, hsa-miR-1-3p, hsa-miR-100-3p, hsa-miR-105-5p, hsa-miR-106a-3p, hsa-miR-106a-5p, hsa-miR-106b-5p, hsa-miR-107, hsa-miR-10a-5p, hsa-miR-1178-5p, hsa-miR-1182, hsa-miR-1197, hsa-miR-1206, hsa-miR-1208, hsa-miR-122-3p, hsa-miR-122-5p, hsa-miR-1225-3p, hsa-miR-1226-3p, hsa-miR-1228-3p, hsa-miR-1229-3p, hsa-miR-122b-5p, hsa-miR-1233-3p,
hsa-miR-1234-3p, hsa-miR-1237-5p, hsa-miR-124-3p, hsa-miR-124-5p, hsa-miR-1245b-3p, hsa-miR-1245b-5p, hsa-miR-1247-3p, hsa-miR-1249-5p, hsa-miR-1252-5p, hsa-miR-1255a, hsa-miR-1255b-5p, hsa-miR-125a-5p, hsa-miR-125b-5p, hsa-miR-1262, hsa-miR-127-5p, hsa-miR-1271-5p, hsa-miR-1273c, hsa-miR-1273h-5p, hsa-miR-1275, hsa-miR-1277-5p, hsa-miR-128-3p, hsa-miR-1285-3p, hsa-miR-1292-3p, hsa-miR-1295b-5p, hsa-miR-1296-5p,
hsa-miR-1303, hsa-miR-1304-3p, hsa-miR-130a-3p, hsa-miR-130b-3p, hsa-miR-130b-5p, hsa-miR-1343-5p, hsa-miR-138-2-3p, hsa-miR-142-3p, hsa-miR-145-3p, hsa-miR-145-5p, hsa-miR-146a-5p, hsa-miR-148a-5p, hsa-miR-149-3p, hsa-miR-149-5p, hsa-miR-150-5p, hsa-miR-155-5p, hsa-miR-15a-5p, hsa-miR-16-5p, hsa-miR-17-5p, hsa-miR-182-5p, hsa-miR-1827, hsa-miR-186-3p, hsa-miR-190a-3p, hsa-miR-191-5p, hsa-miR-1910-3p,
hsa-miR-1912-3p, hsa-miR-1915-3p, hsa-miR-192-5p, hsa-miR-193a-5p, hsa-miR-193b-3p, hsa-miR-1976, hsa-miR-199a-5p, hsa-miR-199b-5p, hsa-miR-19a-3p, hsa-miR-19b-3p, hsa-miR-200b-3p, hsa-miR-200c-3p, hsa-miR-204-5p, hsa-miR-205-3p, hsa-miR-205-5p, hsa-miR-20a-5p, hsa-miR-20b-5p, hsa-miR-21-5p, hsa-miR-210-3p, hsa-miR-211-5p, hsa-miR-214-5p, hsa-miR-215-3p, hsa-miR-215-5p, hsa-miR-218-5p, hsa-miR-221-3p,
hsa-miR-223-5p, hsa-miR-224-5p, hsa-miR-23a-3p, hsa-miR-23b-3p, hsa-miR-24-3p, hsa-miR-25-5p, hsa-miR-2681-3p, hsa-miR-26b-5p, hsa-miR-27a-3p, hsa-miR-27b-3p, hsa-miR-28-3p, hsa-miR-296-5p, hsa-miR-297, hsa-miR-29b-3p, hsa-miR-301a-3p, hsa-miR-301b-3p, hsa-miR-302a-3p, hsa-miR-302b-3p, hsa-miR-302c-3p, hsa-miR-302d-3p, hsa-miR-302e, hsa-miR-302f, hsa-miR-3065-3p, hsa-miR-30a-5p, hsa-miR-30b-3p,
hsa-miR-30b-5p, hsa-miR-30c-1-3p, hsa-miR-30c-2-3p, hsa-miR-30c-5p, hsa-miR-3122, hsa-miR-3126-5p, hsa-miR-3134, hsa-miR-3142, hsa-miR-3146, hsa-miR-3150a-3p, hsa-miR-3159, hsa-miR-3160-5p, hsa-miR-3163, hsa-miR-3174, hsa-miR-3175, hsa-miR-3180, hsa-miR-3180-3p, hsa-miR-3187-5p, hsa-miR-3190-3p, hsa-miR-3190-5p, hsa-miR-3192-3p, hsa-miR-3192-5p, hsa-miR-3194-3p, hsa-miR-3196, hsa-miR-3199,
hsa-miR-32-5p, hsa-miR-320e, hsa-miR-324-3p, hsa-miR-324-5p, hsa-miR-328-3p, hsa-miR-330-3p, hsa-miR-335-5p, hsa-miR-338-3p, hsa-miR-338-5p, hsa-miR-339-5p, hsa-miR-33a-5p, hsa-miR-342-3p, hsa-miR-34a-5p, hsa-miR-3612, hsa-miR-3617-3p, hsa-miR-365a-5p, hsa-miR-365b-5p, hsa-miR-3666, hsa-miR-367-5p, hsa-miR-3671, hsa-miR-3672, hsa-miR-3675-3p, hsa-miR-3680-3p, hsa-miR-3683, hsa-miR-3689a-3p,
hsa-miR-3689b-3p, hsa-miR-3689c, hsa-miR-3689d, hsa-miR-3691-5p, hsa-miR-3714, hsa-miR-372-3p, hsa-miR-373-3p, hsa-miR-375-3p, hsa-miR-376b-5p, hsa-miR-376c-3p, hsa-miR-376c-5p, hsa-miR-377-3p, hsa-miR-377-5p, hsa-miR-383-3p, hsa-miR-3913-5p, hsa-miR-3924, hsa-miR-3939, hsa-miR-3942-3p, hsa-miR-3976, hsa-miR-3978, hsa-miR-412-3p, hsa-miR-423-3p, hsa-miR-4252, hsa-miR-4255, hsa-miR-4257,
hsa-miR-4258, hsa-miR-4279, hsa-miR-4284, hsa-miR-4289, hsa-miR-429, hsa-miR-4295, hsa-miR-4302, hsa-miR-4423-5p, hsa-miR-4424, hsa-miR-4426, hsa-miR-4434, hsa-miR-4438, hsa-miR-4446-3p, hsa-miR-4447, hsa-miR-4472, hsa-miR-4480, hsa-miR-4488, hsa-miR-4502, hsa-miR-450a-1-3p, hsa-miR-450b-5p, hsa-miR-4512, hsa-miR-4516, hsa-miR-4525, hsa-miR-4531, hsa-miR-4533,
hsa-miR-4534, hsa-miR-4537, hsa-miR-454-3p, hsa-miR-454-5p, hsa-miR-455-3p, hsa-miR-4635, hsa-miR-4647, hsa-miR-4650-5p, hsa-miR-4656, hsa-miR-4662b, hsa-miR-4663, hsa-miR-4665-5p, hsa-miR-4667-5p, hsa-miR-4681, hsa-miR-4682, hsa-miR-4684-5p, hsa-miR-4691-3p, hsa-miR-4695-3p, hsa-miR-4695-5p, hsa-miR-4697-5p, hsa-miR-4700-5p, hsa-miR-4701-3p, hsa-miR-4707-3p, hsa-miR-4711-5p, hsa-miR-4719,
hsa-miR-4721, hsa-miR-4722-3p, hsa-miR-4723-5p, hsa-miR-4724-5p, hsa-miR-4726-3p, hsa-miR-4728-5p, hsa-miR-4731-5p, hsa-miR-4738-3p, hsa-miR-4740-3p, hsa-miR-4742-3p, hsa-miR-4747-5p, hsa-miR-4752, hsa-miR-4756-3p, hsa-miR-4762-3p, hsa-miR-4762-5p, hsa-miR-4767, hsa-miR-4779, hsa-miR-4786-5p, hsa-miR-4787-5p, hsa-miR-4793-3p, hsa-miR-4802-5p, hsa-miR-483-5p, hsa-miR-484, hsa-miR-490-3p, hsa-miR-496,
hsa-miR-5008-5p, hsa-miR-500b-3p, hsa-miR-5010-5p, hsa-miR-5011-5p, hsa-miR-505-5p, hsa-miR-507, hsa-miR-508-5p, hsa-miR-5089-5p, hsa-miR-510-3p, hsa-miR-5100, hsa-miR-512-3p, hsa-miR-513b-5p, hsa-miR-5186, hsa-miR-5189-5p, hsa-miR-5191, hsa-miR-5196-5p, hsa-miR-519a-3p, hsa-miR-519b-3p, hsa-miR-519c-3p, hsa-miR-519d-3p, hsa-miR-520a-3p, hsa-miR-520b-3p, hsa-miR-520c-3p, hsa-miR-520d-3p, hsa-miR-520e-3p,
hsa-miR-520g-3p, hsa-miR-520h, hsa-miR-526b-3p, hsa-miR-526b-5p, hsa-miR-542-3p, hsa-miR-545-3p, hsa-miR-545-5p, hsa-miR-548ac, hsa-miR-548ae-3p, hsa-miR-548ah-3p, hsa-miR-548aj-3p, hsa-miR-548am-3p, hsa-miR-548aq-3p, hsa-miR-548bb-3p, hsa-miR-548c-3p, hsa-miR-548d-3p, hsa-miR-548h-3p, hsa-miR-548j-3p, hsa-miR-548m, hsa-miR-548x-3p, hsa-miR-548z, hsa-miR-551b-5p, hsa-miR-557, hsa-miR-5571-3p, hsa-miR-5582-3p,
hsa-miR-5584-3p, hsa-miR-5584-5p, hsa-miR-5586-3p, hsa-miR-5589-5p, hsa-miR-561-5p, hsa-miR-564, hsa-miR-567, hsa-miR-568, hsa-miR-5680, hsa-miR-5691, hsa-miR-5694, hsa-miR-5696, hsa-miR-5698, hsa-miR-5703, hsa-miR-574-5p, hsa-miR-579-3p, hsa-miR-581, hsa-miR-588, hsa-miR-590-3p, hsa-miR-595, hsa-miR-607, hsa-miR-6077, hsa-miR-6079, hsa-miR-6083, hsa-miR-6086,
hsa-miR-6089, hsa-miR-612, hsa-miR-6124, hsa-miR-6126, hsa-miR-6134, hsa-miR-615-3p, hsa-miR-619-5p, hsa-miR-625-5p, hsa-miR-628-5p, hsa-miR-649, hsa-miR-6499-3p, hsa-miR-6499-5p, hsa-miR-650, hsa-miR-6501-5p, hsa-miR-6506-5p, hsa-miR-651-3p, hsa-miR-6511a-5p, hsa-miR-6512-3p, hsa-miR-6513-5p, hsa-miR-6514-3p, hsa-miR-6515-5p, hsa-miR-6516-3p, hsa-miR-6516-5p, hsa-miR-652-5p, hsa-miR-655-5p,
hsa-miR-657, hsa-miR-658, hsa-miR-659-3p, hsa-miR-661, hsa-miR-663b, hsa-miR-664b-3p, hsa-miR-665, hsa-miR-668-5p, hsa-miR-670-3p, hsa-miR-671-5p, hsa-miR-6715a-3p, hsa-miR-6715b-3p, hsa-miR-6720-5p, hsa-miR-6724-5p, hsa-miR-6727-3p, hsa-miR-6731-5p, hsa-miR-6735-3p, hsa-miR-6736-5p, hsa-miR-6741-3p, hsa-miR-6742-3p, hsa-miR-6747-3p, hsa-miR-6750-5p, hsa-miR-6758-5p, hsa-miR-6760-3p, hsa-miR-6761-5p,
hsa-miR-6762-3p, hsa-miR-6763-5p, hsa-miR-6764-5p, hsa-miR-6771-3p, hsa-miR-6773-3p, hsa-miR-6773-5p, hsa-miR-6776-5p, hsa-miR-6777-3p, hsa-miR-6778-3p, hsa-miR-6779-5p, hsa-miR-6780a-5p, hsa-miR-6785-5p, hsa-miR-6788-5p, hsa-miR-6789-3p, hsa-miR-6791-3p, hsa-miR-6797-5p, hsa-miR-6799-5p, hsa-miR-6805-3p, hsa-miR-6807-5p, hsa-miR-6811-3p, hsa-miR-6816-5p, hsa-miR-6822-5p, hsa-miR-6825-5p, hsa-miR-6827-5p, hsa-miR-6828-5p,
hsa-miR-6829-3p, hsa-miR-6833-5p, hsa-miR-6840-3p, hsa-miR-6847-5p, hsa-miR-6849-3p, hsa-miR-6851-5p, hsa-miR-6852-5p, hsa-miR-6856-5p, hsa-miR-6860, hsa-miR-6864-3p, hsa-miR-6864-5p, hsa-miR-6867-5p, hsa-miR-6870-5p, hsa-miR-6873-5p, hsa-miR-6874-5p, hsa-miR-6875-5p, hsa-miR-6877-5p, hsa-miR-6879-3p, hsa-miR-6882-5p, hsa-miR-6883-5p, hsa-miR-6884-3p, hsa-miR-6895-5p, hsa-miR-7-5p, hsa-miR-7106-5p, hsa-miR-7107-5p,
hsa-miR-7108-5p, hsa-miR-7109-3p, hsa-miR-7111-5p, hsa-miR-7114-5p, hsa-miR-7151-3p, hsa-miR-7156-3p, hsa-miR-7160-5p, hsa-miR-7161-3p, hsa-miR-744-3p, hsa-miR-759, hsa-miR-765, hsa-miR-766-3p, hsa-miR-766-5p, hsa-miR-769-5p, hsa-miR-7703, hsa-miR-7843-3p, hsa-miR-7845-5p, hsa-miR-7847-3p, hsa-miR-7850-5p, hsa-miR-7851-3p, hsa-miR-7853-5p, hsa-miR-7977, hsa-miR-8052, hsa-miR-8056, hsa-miR-8077,
hsa-miR-8082, hsa-miR-8084, hsa-miR-8085, hsa-miR-8089, hsa-miR-8485, hsa-miR-875-3p, hsa-miR-877-3p, hsa-miR-877-5p, hsa-miR-887-5p, hsa-miR-9-5p, hsa-miR-92a-2-5p, hsa-miR-92a-3p, hsa-miR-92b-3p, hsa-miR-93-3p, hsa-miR-93-5p, hsa-miR-939-5p, hsa-miR-941, hsa-miR-96-3p, hsa-miR-98-5p
